Organism: Mus musculus
Source: CellMarker 2.0
Tissue: Hypothalamus
Condition: normal

Marker genes (3):
- Ccr7 (C-C motif chemokine receptor 7): experiment (PMID 35387656)
- H2-DMb2 (histocompatibility 2, class II, locus Mb2): experiment (PMID 35387656)
- Kmo (kynurenine 3-monooxygenase): experiment (PMID 35387656)

Cell type: Dendritic cell, Hypothalamus
Cell Ontology: CL:0000451
Papers: Single-cell transcriptomics of the ventral posterolateral nucleus-enriched thalamic regions from HSV-9-infected mice reveal a novel microglia/microglia-like transcriptional response. Journal of neuroinflammation 2022 (PMID 35387656)
